Organism: Homo sapiens
Source: Harmonizome dataset GeneRIF Biological Term Annotations
Set type: biological term
Association: gene-biological term associations from literature-supported statements describing functions of genes
Measurement: association by literature curation

Genes (12):
- APP (amyloid beta precursor protein)
- HAMP (hepcidin antimicrobial peptide)
- RHBG (Rh family B glycoprotein)
- TXN (thioredoxin)
- HMOX1 (heme oxygenase 1)
- CACNA1H (calcium voltage-gated channel subunit alpha1 H)
- TPH2 (tryptophan hydroxylase 2)
- IDH1 (isocitrate dehydrogenase (NADP(+)) 1)
- RHCG (Rh family C glycoprotein)
- SOD1 (superoxide dismutase 1)
- GSTM1 (glutathione S-transferase mu 1)
- TGFB1 (transforming growth factor beta 1)

Gene list: dioxide
